r10 portion of the hypoglossal motor nucleus
Mus musculus (genes given as human orthologs), Harmonizome dataset Allen Brain Atlas Adult Mouse Brain Tissue Gene Expression Profiles

Set type: tissue
Association: gene-tissue associations by differential expression of gene across tissues
Measurement: gene expression by in situ hybridization

High expression (1244):
WDR74 ENY2 CCT7 LAYN LGALS1 ABT1 BRDT METTL26 DNAJB7 ANO10 SLC5A1 TM6SF1 CALCB C1orf53 CYB5R1 CLYBL CYBC1 HSPB1 CSNK1D CST11 SLC18A3 IDH1 WWP1 TAS2R4 GATAD1
BECN1 PROS1 RUNX1 USP5 ANKRD35 ZC2HC1A MSN CHODL ACLY OXA1L PIK3CB RERE NFYB CEP290 SYNJ2BP GGA2 DNAJA2 RBM3 MCAM DNAI3 GYG1 ITGB1 DDX10 SYNC SLC26A1
CIAPIN1 MYOM2 PLAA ONECUT2 SKP2 PREPL ATP6V1A FH XCL1 NLRP3 ACTR10 TMEM62 TRAPPC1 WDR7 CLCN5 G3BP2 KRT32 KIF5A PTF1A ATG5 SUSD2 MTF2 FAM135B CXCL3 OAT
ACADS LNPEP TXNRD1 SLCO6A1 A4GALT ENDOG ADAMTSL2 ATP5MK GPR171 LCMT2 IFT46 TRIM16 EDIL3 CARD19 STX7 P2RX6 PDE7A MYO18A LGI3 TUBB1 ABCA7 PCYT1A PTAFR FGF13 E2F6
S100A10 M6PR ANXA2 C9orf72 STRAP AHNAK2 BAHCC1 TRAPPC3 ACADM LGALS8 CLDND1 ZFC3H1 TSGA10 CPT1A MAP4K2 FGF1 GMPPB SLC6A15 CRIPT UBFD1 TTLL6 DCPS ADAMTS20 SLC68A1 TIMM23
AGTR2 ANXA5 MTBP FKTN SACK1E CRKL MRPS18A ORC2 CYP2C9 CFAP69 FBXO3 C17orf75 MMP27 MED8 SLC5A7 MRPL54 CAST PTPN18 PIP4P2 HSPB6 SDHD DNAJA1 FGF20 NCOA4 COQ6
UFD1 UHMK1 NUDT12 PPIL1 C2CD2 BEAN1 IER3IP1 B4GALT5 TTC39B RNF20 YEATS2 SGPL1 PGAP6 IFT70A HYPK ANKRD55 COQ3 TYR XK TMEM87B UROS GGA3 UNC93A DHX29 HCN1
ZNF474 STK38L COPS3 HIF1AN ACADL DTNBP1 UROD TSLIG1 CYP11A1 TBL1X PRUNE2 LOC101928991 LOC100132146 BMPER SNRPD2 IMPA1 METAP1 ELAC2 FBXO42 LRSAM1 PPIP5K2 TMEM126A RYK PIRT UTS2B
TXNDC8 RB1CC1 SLC45A3 WNT7A SOD1 ABCB11 PPP1R3F PGF CDK5RAP1 SERPINA3 COPS5 SFN PSMB2 PGS1 SGCB VIT MGAT4A NDUFC1 NAA10 GSPT2 COA3 FAIM CDA TSPAN17 LRRC10B
COX7B TFE3 LTO1 SUPT4H1 TPP2 KANSL2 SLC38A12 H1-8 DTD1 NUDCD3 SPOPL GALNT15 CDK16 CSNK1G3 PAQR4 AKAP6 ADAM19 UTP14A LIFR AKAP11 NHS NUDCD1 LIG3 SLC22A13 ACOT8
SMAD1 SNX22 NDUFC2 CUL9 PPP1CA CNR2 ATG12 TSPYL5 KDM2A ASCC1 BDP1 RAB11FIP5 CYP51A1 YWHAZ TRAPPC11 HDLBP NUCB1 ALG5 CDKN2B F7 KLHL15 MEP1B IGF2R SNX5 BTBD1
DNAI2 COL5A3 LRRC14 C5AR1 FBXL17 DDX49 SLC35A3 NPC1L1 KXD1 VDR ARHGEF17 KLHL24 POLR3B PUF60 ABCC2 RHOV ZMAT3 ENO4 WDFY3 MICU2 ISOC1 NCAPH2 RABAC1 KLC4 TAF11
SLC8B1 SNX6 CLASP1 CCDC13 NDUFB6 PTDSS1 BCAM DNAJC25 MORC3 PLBD2 NEFL HS1BP3 PRPH PLCE1 CRAT GSPT1 CFAP221 MRPL35 LRIF1 PRDX6 WDHD1 SQLE ITGA3 TMEM147 ETHE1
NINJ1 RAB39B REX1BD MMP23B ARL5A NYAP1 ILRUN SNX32 JAK1 KCNJ14 PNPLA6 AIFM2 GBF1 NOL3 ADGRF1 ESYT1 FAM217B GJC3 UBR4 CEP43 DEXI DRG1 UGCG KIF5B ALG1
IDO1 TRAPPC8 TOM1L2 RET AGBL1 TCF19 CD109 LETM1 EPC1 UTP3 RPL15 PCGF3 MED20 GABRA6 VDAC3 SRP14 STAT3 CWF19L2 VSX2 ESPL1 HARS2 PELI3 MTREX LRP2 PGD
VAPB MCF2 CRADD SMIM12 GJA8 CAPG PNPLA7 SPDL1 STK32A LMF1 HNF1B SLC71A1 PSMA6 FUT4 NOX3 SUPT3H LRMDA P2RX5 ITPR3 SLC25A17 FARSB FAM209B ZNF438 STARD4 SEC61G
LMX1A RHAG CHIC2 SPRR1A CENPL CFI COX5A TTBK2 KCTD10 ANAPC13 ZNF648 SNPH RAD18 FLII CFAP157 CAPN1 MCTS1 ENSA PKNOX1 NPDC1 SFMBT2 SYN3 IRAK4 ZFP2 RPS28
TMTC1 PTPRT CTTN AGO2 GPR150 RBMS3 HAUS1 EFNA3 TMCO1 MYB FECH AMBN AK3 MPDZ HOXB4 COLGALT2 PCBD1 DPYSL3 CD81 CD48 RPAP1 LYPLA1 UIMC1 AXDND1 IFT54
TPI1 RARRES1 SUPT6H DENND3 GNS OGDH TMPRSS11F STK4 OSTC ACBD5 NOX1 PREB NAA80 PIGT HAPSTR1 TRMT112 GFRA3 SLC10A4 IL17RC SLC25A25 FGGY IZUMO1R DFFA UBXN1 PDK4
NR1I3 LOC101929469 MMAA ATRAID COPS6 CENPP ANXA4 KRT28 MSH6 MYH10 LIPI DPH7 LRRC8C TSC22D3 MRPL46 PTK7 DYNC1H1 COG7 GOLPH3L REEP1 SCN10A IDUA NELFE SGO2 EGLN3
ATIC MAK MRPL19 PPP2R1B MPHOSPH8 CKLF RPS19BP1 ARFIP2 IL6ST SPZ1 TRIM24 ELMO3 NUS1 PPM1H TMEM242 SLC45A1 NDUFAF8 TMEM43 ZNHIT1 UBXN7 NAP1L2 DENND5A TARS2 TAGLN2 UNC13C
MORF4L2 FGFR1 CAMSAP3 YIPF1 TMX2 UBQLNL LIM2 AKNA PSMB7 WDR45 AMN1 NIM1K CC2D1B MAP7D2 FOXI1 PPP1R16A SPTAN1 CNTRL KIZ PGAM1 DHRS13 BCL2L1 TBC1D21 SLC38A4 ECHS1
PRPS1L1 CHMP2A GIMAP4 CFDP1 RPS2 CDS2 ATP1B4 UBASH3A PLXNB3 MYOF UBXN11 MAB21L2 SLC4A8 PSENEN TOMM40L HADHA MAP2K2 FLOT2 AFF3 NFIA PAG1 DHRS1 SEMA3D KCNQ2 BAZ2B
SLC38A9 SCRN3 CBFB ANKRD46 UBQLN4 BMPR1B BLTP3A SNRNP35 LFNG USP9X TBC1D9B UBAP1 ZNF408 MLANA ZNF3 TECR FAM217A PLA2G6 HARS1 HDAC2 NDUFS8 CLTC NANOS3 TSSC4 SPEN
LAMP1 PHB2 CPSF3 KCTD8 CD46 ORAI1 BACH2 AVL9 PPIA TUBGCP6 CCL19 CDH1 MPZ FBXO27 SLC25A31 SYTL3 SUN2 FNDC10 ATP8A2 UBE4B KIF13A SPATA7 LRP12 INTS1 ETNK2
ACAD9 TUBGCP4 TMEM35A CEP126 UBXN10 SEC24A SCEL CNMD GPSM3 PRELID3A ELOVL1 PHF20 BPNT2 ABCC8 UCK1 RAPGEF6 ROR1 PLOD1 BRSK1 PFN1 LPAR3 EMC9 LCN6 GNG12 TCEANC2
LSM14B RTF2 ASXL1 LHX4 CNGB3 HYAL2 CDC5L ZFP82 FDFT1 CEP57 CASC3 CEP120 RYR2 PEX11B LSAMP IMPDH1 TAF6 SVBP PDGFD IRF1 CMPK2 UTS2 LHFPL1 VMP1 ZNF652
ZDHHC21 WNT8B PLEKHM1 CDR2 DHX9 ODAD2 MAPRE1 GPR62 SGPP1 ZNF296 ARHGAP42 NCBP2 FOXD3 FRS3 CNN3 MAPK12 USP54 PHOX2B ATP6V1G1 ITGA11 ATMIN IHO1 CPTP USO1 ANKFN1
PJVK VPS18 NDUFAF1 NFATC2IP ERICH3 STUB1 SPATC1L TM2D2 ACSL5 LEPROT NDUFA1 METTL3 CLCN6 CSTB DQX1 IRGM VPS26C PIP5KL1 RACK1 RER1 CATSPER2 LRRC34 KIF3A TRAP1 ELOC
TEX36 JKAMP NKAIN3 ATG4B TMEM50B AP5S1 HK1 BRMS1L SUCLA2 GOLIM4 SNAP23 SPOUT1 LTBR CUL4B NCKAP1 ZFAND5 CCR6 SNX29 ECH1 CIAO1 LRRC71 HPS3 ZNF688 BIN3 PALM3
TOP2A ACYP2 TLE5 STMND1 EXOSC3 TAF1B STIL ATE1 PPP1R13B UBQLN1 NRBP1 TMIGD1 NDUFAF5 NSDHL HLX CPEB3 PLEKHD1 CACYBP HCRTR2 GSR POLDIP2 APLNR ADD2 RTL8C BARX2
CCDC178 CHLSN DRC9 RGS6 MAP2K3 IKZF2 BLOC1S1 FTO ATP9B PDCL3 SMIM1 SEMA6A POLR3A GGPS1 COP1 AKAP12 DDX1 RELB PPFIA1 GTF2H4 CABYR EBF2 PPP2R2B CIB2 ETFDH
BMX WDFY2 LMBRD2 BSCL2 DHRS7C C12orf42 ADAMTS6 GPRIN2 AHCYL2 GOT1 CEP162 EXOC5 LAX1 IL20RA PRDM10 SORD ATP6V0A1 DRC10 PAFAH1B3 LMAN2 AASDHPPT WT1 EML4 RNF128 PNPT1
PSMA7 CRK MIMS1 TROAP YPEL4 UTP15 IHH MED18 SLC25A45 ODAD4 MRPL4 NRF1 THEM4 FIMP1 GRB14 ZNRD2 GRK2 INSL6 CDADC1 GPR179 ASCC3 IL6 POLR1C KDELR2 ATP5MC3
KCNJ16 PRKCA DMXL1 RNF41 BRD8 PRDM14 UBE2E2 GCNT2 BLMH SARDH SYCE1 STMN2 VPS36 ZNF593 VPREB3 ZNF22 NPLOC4 ANO6 USP14 GRM6 FCF1 CCDC54 HOXB5 SMARCA4 WNT7B
TRAPPC5 CEACAM1 HSF2 CDK2AP1 PALB2 TMEM14A HHATL SLU7 EHD4 PIGK SCMH1 NFAT5 PYGO2 TMEM185A PDCD10 TTC34 CDC14A BCHE MED4 NOP53 TDRD7 MAFG SNRPD3 SACM1L CTDSPL
CCDC47 PGM1 UBE2V1 DOK1 SLC7A6OS SLC7A1 GRSF1 LRRC14B SAXO1 COMMD9 TP53BP2 GGACT DNMT3B CCDC81 WDR27 RAB26 CD300LG SLA NCKIPSD LETMD1 PTPN20 ODAD3 SLCO3A1 MAPK13 ASAH2
LNPK TESC NEK9 COPA ASB11 MRRF BPHL DECR1 ZNF729 SGCZ LRP2BP PSMD1 CBX8 CREB1 HSPA9 LRRC8E CLDN12 NAE1 MSRB3 BOC GPR75 CEP164 DEPDC7 PCBP3 GPR137
PRKAG1 ERN2 IQCF5 ATP2C2 LGSN SLC26A5 SCFD1 MFAP3L CCDC70 CASQ1 IDE RBPJ TIGAR B3GAT3 HSF4 CREG2 PQBP1 RBM44 GPX1 NUP133 PAM16 MEIOC ATP5MF SLC34A1 IMMP2L
SSPOP HOXC6 MAN2B1 SRPRB ADPRM OR2T8 FEZ1 HSPB8 TTC36 ANTKMT PARPBP DGKQ ETV6 SMG6 BCORL1 TRIB1 ATP6V1H VRTN CACNG2 TMEM114 SKAP1 PRKN ADIPOR2 CYP20A1 CYP26B1
UBA2 SLC25A5 ALOX12 ELOF1 H1-6 RFC3 MPPE1 RRM1 RUFY4 TYSND1 OR7C2 F9 HMGA1 AIF1 SCN9A ZDHHC9 TSSK3 EEF1D PTCD3 TRAPPC2L HMBOX1 SLC6A18 FLI1 SFRP2 ELMOD3
LSM12 TNFRSF21 IQCH LGMN PLXNA3 PAN2 PRXL2B GDI2 TRAF3 CLIC5 DRC2 DMAC2 LAD1 PRKCSH DIP2C RPL12 RAB3IP HSD17B7 ZNF559-ZNF177 HCN3 TSC22D4 NEK7 TTC39A AKR1D1 DOK4
GLT1D1 PTPN14 CCDC66 EIF1B ELF4 SDF2 MBD2 ATP11C DENND10 SACK1H CNGA4 RNF103 CPLX1 ZMYND15 SULT4A1 PPM1E GPT2 RGS9BP EEA1 ZDHHC19 STARD13 FXR1 MAPK14 GUK1 SNRPN
GTPBP3 ALKBH2 PSMC2 MDC1 ZNF503 KIF1A SLC10A7 COL20A1 LAT RAB11A MRPS28 ISL1 SLC29A4 PDK3 ZC2HC1C DNASE1L1 RHCG DDX6 PSEN1 TSHB EHF AP5Z1 PSMB1 COG6 B4GALNT3
PDE12 CARMIL2 SEPTIN2 PHB1 IL22RA1 LAPTM4A LACTB SRGAP3 SC5D EVA1A SF3A3 GMPPA CERT1 ZNF208 AZIN2 UBE2L3 GKN2 ARID4B TRAK1 TNFAIP6 SEMA6D RPL19 CCKAR TOR1A LRRC49
CDC50A MYO1C GTSE1 LPAR5 BACE1 TRPM5 TRO HOXA2 ZFAND2A PTTG1IP USH2A IFNGR1 ZW10 COG5 KCNG1 TP53INP2 NDUFS1 PACSIN1 BTG4 MAT1A PACRG TAS2R40 NFAM1 VAPA TPT1
FGF18 WDR47 RXFP4 PCDHB1 KAT5 SH2D1B ZNF516 PCF11 ADRM1 SCRG1 FBXO44 PTGS1 VPS37B RPS19 BCCIP IFT172 RHOQ UBE2N AKAP8 ZSWIM2 HSPD1 NDUFB5 LIAS MDP1 SLC35F2
MAP4K5 TYK2 PTPRA UCHL1 CDKN2D ZNF750 PINX1 POGLUT1 EIF2B4 ABCC5 RPL8 NUMA1 HPN GCNT3 GPER1 TPGS2 LDLR SUPV3L1 WDR59 TOPORS THTPA ANAPC7 DAPK3 NCOA7 TASL
EXOG PLD5 MED12 ARFIP1 PSMD13 DNAH6 NCCRP1 NKIRAS2 ZBTB1 CCP110 CAPN3 ARID5B LMO4 THOP1 RAB9A ARHGAP21 CATSPER3 SELENOV SLC35B2 ZNF786 L3HYPDH PSMD12 PLIN1 GAS2L1 CYTIP
ACTL6A ACBD4 CDC42BPB CPA6 GALNT12 ST3GAL3 TSR3 DNAJC21 ASB2 YTHDF1 SLX4IP MSTO1 MTSS1 BTD SESN3 TEFM LIMS2 AWAT1 PLCD1

Low expression (366):
NINL, LEMD2, GGA1, SH3D19, CD63, PLCH2, TMEM71, DHX32, PWWP2B, PAPSS2, TAOK1, VCF1, RIMS2, SULT2B1, FGG, F3, CALHM2, DENND1C, OLR1, EGR1, VOPP1, CDK7, AZGP1, SDS, CCDC110,
CPN1, HSF5, NDUFAF3, CD7, GRK4, MAD2L1BP, MTG2, SCAMP4, CFAP95, MPRIP, CXXC1, IKBIP, FOXJ3, DCTN2, AEBP2, SNRNP70, LPXN, CWC27, PLCL2, PADI6, DHX34, TAS2R14, ECHDC1, ZNF436, HLA-A,
RGL2, ZNF287, CARS1, B9D1, ALG8, KCNC1, ZNF275, RNFT1, MSX2, B3GAT1, PLEKHF1, FAM32A, C1RL, XRCC1, LAS1L, CD40, ST6GALNAC1, DLG4, MMADHC, IP6K3, CASTOR1, SMIM24, RAD51B, ASPH, TUB,
HSBP1, PDZD11, PLAG1, RCE1, B9D2, PIP5K1A, OR1N2, ERI2, MATR3, OLFML3, TERT, HOATZ, TIMMDC1, ANKS1B, MTARC1, SAXO5, PIK3IP1, SRSF11, ZFPM2, FCRLA, HINFP, FBH1, EIF4E3, OSM, RAD51D,
XCR1, SERPINA6, TRIM55, NHERF1, TSNAXIP1, LRRC2, DCAKD, CDC42SE2, NXT1, DCLK1, TRIM44, CAND2, FAM167B, RPAIN, AP2S1, SEC14L2, HEY2, ING2, RBM12, NFE2, EIF4E, PTPRN2, RSL24D1, KY, ATF7IP2,
CTC1, MYO5C, EFHB, TSC2, APBA3, EIF3I, HOXB1, RNF126, TMC8, MRPL16, ADGRB3, PAPSS1, IQGAP3, TFEB, CAPN13, EIF3M, GAPVD1, PRXL2A, C6orf47, OBSCN, PPP6R2, SLC20A2, TMEM167B, KCND3, TUFT1,
TRIT1, FKBP1A, CRIP3, HSD17B1, SCLY, MAPK4, GMPR2, MAP3K12, NHLH2, CLTRN, FAT4, MCCC2, SULT1B1, ZFP28, TBC1D16, CNIH4, SIRT7, THEM5, RAI2, IQCC, NEUROD2, GIN1, CCDC198, BCAP29, BBS9,
TMC3, ARMCX1, TRIM6, PHF14, MPP2, CA13, SLC25A41, RIN1, WDR37, MMP12, THAP11, METTL25B, RAP2A, TIPE2, BRPF3, KCNK5, USP2, ANKDD1B, SLC30A2, SUGCT, ZDHHC14, NOC4L, BRK1, C17orf58, CLK4,
RPE, ADRA2C, MRPS16, ZNF658, C1orf198, FTSJ1, JDP2, CUL3, WIPI1, KIF16B, ETV1, CRYBG1, ZNF692, MTCL1, ZFAND6, TMEM119, NPL, GAL3ST1, SELENOS, LARP4B, SSH1, WDR43, DOLPP1, BFSP2, RBM28,
RILPL2, TRANK1, KLHL30, DLAT, DYNC2LI1, KLHL40, TSG101, STK26, FLOT1, RBM45, USP20, MPV17L2, XPO6, LTB4R, ARHGAP45, CTDNEP1, FERD3L, SDHC, SRRT, STAMBP, CNPPD1, IGFBP4, CA5A, VSIG4, GAS7,
RASGEF1B, MINDY2, ELFN2, B3GNT3, ZGRF1, LIAT1, GATD1, ACOT2, MPG, MAT2A, RPL22, DNAJC17, NCKAP5, WIPF2, CHAF1A, PCDHB15, AADAT, ZHX2, AK5, CSPG4, DUSP5, PPP1R26, UBE2M, BMP6, APOH,
SETD2, TTN, BRWD3, RIPOR1, PDLIM4, PSMC3IP, NONO, YPEL2, PMVK, HORMAD2, ECD, BHLHA15, EXD2, ZNF292, VPS9D1, SPATA18, TFDP1, ST6GAL2, ACAD8, ZSWIM1, SMAD7, SSR3, PDC, TEX35, TRIM11,
RSPH6A, RIMBP2, NAGS, ZGPAT, SPMIP5, PALM, APOC4, CEMIP, CDC42BPA, KIF3B, SFI1, RNF25, NARF, GPR162, FADD, SPON1, TRIM60, SLC25A26, FGA, MED13L, SLAMF6, REV1, GSKIP, LYRM2, PDE4DIP,
DPF3, SECISBP2, SIMC1, SORCS2, MED29, GRK3, SPRED1, CCDC9, GLI1, BRIX1, CARD6, CFAP90, MRI1, ICAM2, SMPD2, AGXT, KRAS, GRXCR1, IFT56, GALNT2, GNAI1, KIAA1191, CELF3, SUZ12, MAFB,
ISCA1, PIP5K1C, PHC2, COG2, CPT1B, HNRNPF, MACC1, ZFP36, LIMD2, TMEM174, LNX2, MDFI, SOWAHA, VASN, RAPGEF3, RNASE1
